Organism: Homo sapiens
Source: LncTarD

Negatively regulated targets (1):
- GLMP (glycosylated lysosomal membrane protein): Hepatocellular carcinoma, cell growth(+);cell cycle(+); PMID 30865310

Regulator (lncRNA or gene): MIR148A (microRNA 148a)
